# Hypochromic anemia

Organism: Homo sapiens
Source: Human Phenotype Ontology gene annotations

A type of anemia characterized by an abnormally low concentration of hemoglobin in the erythrocytes.

Genes with this phenotype in their diseases (12):
- TGFB1 (transforming growth factor beta 1): inflammatory bowel disease, immunodeficiency, and encephalopathy (OMIM:618213, 1/3)
- IREB2 (iron responsive element binding protein 2): neurodegeneration, early-onset, with choreoathetoid movements and microcytic anemia (OMIM:618451, 1/1)
- SF3B1 (splicing factor 3b subunit 1): Acquired idiopathic sideroblastic anemia (ORPHA:75564, occasional)
- CYP2R1 (cytochrome P450 family 2 subfamily R member 1): Hypocalcemic vitamin D-dependent rickets (ORPHA:289157, frequent)
- PUS1 (pseudouridine synthase 1): myopathy, lactic acidosis, and sideroblastic anemia 1 (OMIM:600462)
- GATA1 (GATA binding protein 1): Thrombocytopenia with congenital dyserythropoietic anemia (ORPHA:67044, very frequent)
- ELMO2 (engulfment and cell motility 2): primary intraosseous venous malformation (OMIM:606893, 5/5)
- TET2 (tet methylcytosine dioxygenase 2): Acquired idiopathic sideroblastic anemia (ORPHA:75564, occasional)
- HBB (hemoglobin subunit beta): Sickle cell anemia (ORPHA:232, very rare)
- CYP27B1 (cytochrome P450 family 27 subfamily B member 1): Hypocalcemic vitamin D-dependent rickets (ORPHA:289157, frequent)
- IRX5 (iroquois homeobox 5): craniofacial dysplasia - osteopenia syndrome (OMIM:611174, 4/4)
- TF (transferrin): atransferrinemia (OMIM:209300)

Further genes annotated to more specific terms (56):
ABCB7, ABCD3, ALAS2, ALG2, APC, ATRX, BCL11A, C2orf69, CARD10, CASP10, CD55, CLCNKB, CLPX, COL2A1, COL7A1, CP, DHRS3, DIAPH1, DNAJC19, EIF2AK3, ELF4, FAS, FASLG, FGF23, FN1,
FOXP3, GALNT2, GeneID:109580095, HBA1, HBA2, HBG1, HBG2, HLA-DQA1, HLA-DQB1, HSCB, KARS1, KCNE1, KCNQ1, KLF1, LAMA3, LPIN2, MMP1, NAA10, OSTM1, PLA2G4A, SHPK, SLC11A2, SLC12A3, STEAP3, STK11,
TAFAZZIN, TBXAS1, TMPRSS6, TRNT1, WAS, ZNF699

Identifier: HP:0001931
Parent terms: is a Anemia of inadequate production
Child terms with annotated genes: Iron deficiency anemia (35); Hypochromic microcytic anemia (26)
